Organism: Caenorhabditis elegans
Source: Gene Ontology annotations
Aspect: cellular component
Evidence codes: IBA biological aspect of ancestor; IEA electronic annotation

Genes annotated directly (1):
- snrp-3 (U1 small nuclear ribonucleoprotein C): part of, IEA

Genes annotated directly: part of, IBA (12):
lsm-7 luc-7L luc-7L3 prp-39 prp-40 repo-1 rnp-7 sftb-1 snr-2 snr-7 uaf-1 Y119D3B.12

GO term: U2-type prespliceosome
A spliceosomal complex that is formed by association of the 5' splice site with the U1 snRNP, while the branch point sequence is recognized by the U2 snRNP. The prespliceosome includes many proteins in addition to those found in the U1 and U2 snRNPs. Commitment to a given pair of 5' and 3' splice sites occurs at the time of prespliceosome formation.
Identifier: GO:0071004
Synonyms: major prespliceosome
Parent terms: is a U2-type spliceosomal complex; is a prespliceosome
